Organism: Mus musculus
Source: DIANA-TarBase v9

Targets supported by HITS-CLIP (19):
- Bri3bp (Bri3 binding protein)
- Ccnd2 (cyclin D2)
- Ckap2l (cytoskeleton associated protein 2-like)
- Dicer1 (dicer 1, ribonuclease type III)
- Elof1 (ELF1 homolog, elongation factor 1)
- Fkbp1a (FK506 binding protein 1a)
- Hmmr (hyaluronan mediated motility receptor (RHAMM))
- Mboat1 (membrane bound O-acyltransferase domain containing 1)
- Mib1 (MIB E3 ubiquitin protein ligase 1)
- Ormdl3 (ORM1-like 3 (S. cerevisiae))
- Pclaf (PCNA clamp associated factor)
- Pik3r5 (phosphoinositide-3-kinase regulatory subunit 5)
- Rad23b (RAD23 homolog B, nucleotide excision repair protein)
- Samtor (S-adenosylmethionine sensor upstream of mTORC1)
- Skp2 (S-phase kinase-associated protein 2)
- Snd1 (staphylococcal nuclease and tudor domain containing 1)
- Trpv3 (transient receptor potential cation channel, subfamily V, member 3)
- Zfp644 (zinc finger protein 644)
- Zranb2 (zinc finger, RAN-binding domain containing 2)

microRNA: mmu-miR-1188-5p
